# inositol-3,5-bisdiphosphate-2,3,4,6-tetrakisphosphate 5-diphosphatase activity

Organism: Mus musculus
Source: Gene Ontology annotations
Aspect: molecular function
Evidence codes: IEA electronic annotation; ISO sequence orthology; ISS sequence or structural similarity

Catalysis of the reaction: 3,5-bisdiphospho-1D-myo-inositol 2,3,4,6-tetrakisphosphate + H2O = 3-diphospho-1D-myo-inositol 1,2,4,5,6-pentakisphosphate + phosphate + 2 H+.

Genes annotated directly (2):
- Nudt3 (nudix hydrolase 3): enables, ISS; ISO; IEA
- Nudt4 (nudix hydrolase 4): enables, IEA

Identifier: GO:0052848
Parent terms: is a inositol bisdiphosphate tetrakisphosphate diphosphatase activity
